# ZNF512B (zinc finger protein 512B)

Organism: Homo sapiens
Source: ChEA3 tissue library, cervix
Content: genes co-expressed with the factor in samples of this tissue

Co-expressed genes (300):
WDR6, AGRN, SMPD4, ACAP3, TBCD, SCRIB, NPHP4, FUS, SPPL2B, CPSF1, STK25, NCDN, ABCC1, RAI1, MAPK8IP3, ADCY3, KIF7, ILF3, CLUH, STK11IP, IDUA, USP20, SH3GLB2, TRIM28, RANGAP1,
ANAPC2, PATZ1, RP4-583P15.15, ZC3H7B, ARFGAP1, MLLT6, RABL6, SLC1A5, ATP13A1, PLXNB1, TNPO2, LIME1, MTG1, DAZAP1, TMEM259, CNTROB, NISCH, MAST2, CUEDC1, HDAC7, MIB2, TAOK2, SGSM3, CENPT, TYK2,
MBD3, FLNA, ERCC2, DHX34, USP19, SLC2A8, GTPBP6, SGSM2, RUSC2, DVL2, MCM5, TRMT2A, FBXW9, RP11-958N24.1, SCAP, SEC16A, CELSR3, TMEM201, PRRC2B, MYBBP1A, BOP1, STARD3, FBXO46, GTSE1, PCNX3,
ARHGAP39, LENG8, CAD, ARHGEF17, SREBF2, TMEM132A, NPDC1, SLC7A1, PPP5C, ACAD9, ASXL1, TSPAN4, TATDN2, NOD1, PCED1A, SLC38A10, PKD1, CDAN1, DGCR2, NDOR1, PNPLA6, SLC12A4, ZDHHC8, DHX30, NFATC2IP,
CNNM3, FBF1, AC138969.4, SMG5, POLG, PPIL2, ANKRD52, TAB1, ZFTRAF1, MAU2, WDR4, TRMU, AC093838.4, CAMKK1, PLXNA1, CYP2D7, MZF1, ZNF696, ZGPAT, CLCN7, SREBF1, NCLN, DPP7, LRRC41, SPRN,
ARHGAP45, ATP13A2, GPAA1, GIGYF1, RAB11FIP3, ARMC6, GANAB, NPEPL1, RHBDD3, INO80E, MTA1, KIFC2, GMEB2, THEM6, HIP1R, MIGA2, CENPM, MRTFA, GHDC, BMP1, CFAP119, GPC1, POLRMT, ADAMTS13, POLR2A,
CCR10, NADK, INTS1, DUS3L, ZFYVE27, CELSR1, LRRC75B, OBSCN, TELO2, CIC, CNTNAP1, MED15, ENGASE, DENND4B, ZNF592, PPRC1, SLC6A9, KMT2D, SNAPC4, SACK1H, EIF4G1, KRABD3, ABCA2, PI4KA, NBEAL2,
ZBTB12BP, BIN1, AGAP3, NPLOC4, CDH24, FOXK2, TUBGCP6, SLC75A1, PGAP3, WHRN, CAPN10, PKD1P1, KIF26A, TEPSIN, DVL1, SLC27A4, UCKL1, HMGXB3, PARP10, TAFAZZIN, SUN1, HSPG2, PDF, HDHD5, CYP2D8P,
HSF1, EGLN2, MEGF8, TAF6L, LEMD2, CABIN1, ABCA7, CTIF, SLC52A2, TRMT1, ZBTB47, MYO1C, DERL3, SEC61A1, E2F1, LRRC24, CSNK1G2, ATAD3B, ULK3, ATG4B, DGCR8, TNRC18, LAMA5, FBXL6, CLSTN3,
LZTR1, EHMT1, TBC1D10C, CTBP1, GCN1, KAT2A, NACC2, PTBP1, MED24, TJAP1, DDX39B, MADD, SNRNP70, UBA1, INPP5E, SBF1, POLR3H, PLXNA3, TTLL12, GTPBP1, RP11-2C24.9, COQ8B, RP11-1212A22.1, PFAS, NAGLU,
MTSS2, FANCA, ACIN1, TRAF4, PPP6R2, ZMYND19, PTGES2, COL4A5, SGSH, PELP1, XPO6, RECQL4, SLC2A4RG, MAN2C1, CH17-431G21.1, ATXN7L3, OBSL1, ATG9A, IFRD2, ZC3H3, SELENOO, HCFC1, CAMSAP1, IP6K1, DNM2,
KIF22, CC2D1B, APBB3, FASN, SPOUT1, HCN3, ABCA3, MTCH1, ULK1, TSEN54, STK36, PKN3, DHX37, SLC29A2, IFT140, MOV10, XRCC3, KLHL22, INPPL1, ECE1, MRM1, TERT, NOL6, FOXRED2, PCSK9
